Disease: common variable immunodeficiency 13
Species: Xenopus tropicalis
Database: Alliance of Genome Resources disease annotations
Description: A common variable immunodeficiency that is characterized by recurrent bacterial infections, mainly affecting the respiratory tract, and associated with hypogammaglobulinemia and decreased numbers of B cells and that has material basis in heterozygous mutation in the IKZF1 gene on chromosome 7p12.
Identifier: DOID:0081155
Synonyms: CVID13; IKZF1-RELATED CONDITION; IKZF1-RELATED DISORDERS; PANCYTOPENIA DUE TO IKZF1 MUTATIONS
Parent terms: is a autosomal dominant disease; is a common variable immunodeficiency
Evidence codes: IEA electronic annotation

Associated genes (1):
- ikzf1 (IKAROS family zinc finger 1): implicated via orthology, IEA based on IKZF1 (Hsa)
